# cellular response to leukemia inhibitory factor

Organism: Rattus norvegicus
Source: Gene Ontology annotations
Aspect: biological process
Evidence codes: IEA electronic annotation; IEP expression pattern; ISO sequence orthology; ISS sequence or structural similarity

Any process that results in a change in state or activity of a cell (in terms of movement, secretion, enzyme production, gene expression, etc.) as a result of a leukemia inhibitory factor stimulus.

Genes annotated directly (7):
- Sbno2 (strawberry notch homolog 2): involved in, IEA; ISO
- Hnrnpu (heterogeneous nuclear ribonucleoprotein U): involved in, ISS; ISO
- Serpine1 (serpin family E member 1): involved in, IEP PMID:2170427
- Mir493 (microRNA 493): involved in, IEA
- Crnkl1 (crooked neck pre-mRNA splicing factor 1): involved in, IEP PMID:12801913
- Mir881 (microRNA 881): involved in, IEA
- Mir878 (microRNA 878): involved in, IEA

Genes annotated directly: acts upstream of or within, ISO (241):
Wdr35, Mir450b-1, Mir301a, Trim2, Smarca5, Efhc2, Mir185, Mir133a1, Mir211, Mir323, Mir200c, Ubxn2a, Mir219a1, Tex14, Mir450a1, Mir100, Mir19b1, Hells, Mynn, Mir764, Nol8, Mir9-1, Abcg4, Cacnb4, Mir489,
Mir24-2, Mir295-2, Mir29b2, Mir449c, Mir295-1, Mir125b1, Polr1f, Rnmt, Bclaf1, Mir96, Mirlet7i, Nfyb, Foxd3, Eps8, Mir322, Mir145, Mir331, Mir7-2, Eef1e1, Rnf125, Rif1, Mir125b2, Nucleolin, Nefh, Mir19b2,
Abcd4, Sox17, Mir190b, Mir544, Trim25, Gldc, Mybl2, Mir219-2, Pla2g10, Srm, Mir29b-3, Mras, Mir99a, Mir382, Mir24-1, Otx2, Mir7-1, Mir130b, Tle4, Pou5f1, Mpc1, Mga, Mir196a1, Gclm, Mir345,
Mir152, Adam23, Sirt1, Mir181c, Mir92a2, Lrba, Mir21, Rnf138, Mir206, Mir200a, Mir503-2, Gtf2h1, Vegfc, Mir592, Mir34b, Mir410, Lrrc2, Pax6, Mir296, Sycp3, Mir181a-1, Mir216a, Creb1, Klf4, Kdm5b,
Eed, Bcat2, Srsf7, Mir449a, Mir409, Calml5, Sox1, Spry2, Mir190a, Nup35, Mtf2, Tnfsf11, Mir196a2, Mir340, Nr5a2, Enah, Mir217, Mir494, Mir27a, Ptp4a3, Gfpt2, Mir450b-2, Snx10, Mir18a, Msc,
Socs3, Eif4a2, Sdad1, Cacybp, Icam1, Syngr1, Pfkp, Mir29a, Mir671, Xbp1, Mir135a2, Myb, Spock2, Mir205, Mir28, Mir503, Mir363, Ina, Smad7, Mir298, Fgf4, Mir17, Nme7, Mir210, Phc1,
Mir365b, Mir20b, Mir199a2, Padi2, Mir193b, Mir181a2, Spry4, Mir532, Tfrc, B3gnt2, Mir106a, Mir322-2, Mir542, Kat6b, Mat2a, Mir223, Mir34a, Mir183, Prdm5, Mir652, Mir190a-2, Rps16, Ctbp2, Mir542-2, Mir7b,
Mir29b1, Chchd4, Mkrn1, Kdm3a, Mir542-3, Gnpnat1, Egln3, Sstr1, Mir9-2, Srsf3, Rarg, Mir204, Lrat, Piga, Mir339, Mir146a, Mir665, Mir9-3, Mrpl15, Klf5, Mir27b, Mir381, Mir500, Dtx1, Mir301b,
Pmm1, Parp16, Hk2, Mir137, Slc25a5, Mir676, Mir103a2, Laptm5, Mir191, Stoml1, Fzd4, Nrp2, Mir340-2, Mir150, Pml, Xrcc5, Mir142, Zfp42, Rfx2, Mir200b, Mir216b, Pdcd10, Mir103a1, Mir127, Mir1a-1,
Arid5b, Mir16-2, Mir3582, Mir182, Jarid2, Mir34c, Ildr1, Spp1, Elavl2, Mir92a1, Cth, Shmt1, Mir293, Bspry, Ubtf, Mir125a

Genes annotated directly: acts upstream of or within, ISO | involved in, IEA (9):
Mir224, Mir324, Mir342, Mir370, Mir431, Mir433, Mir455, Pcolce, Pcolce2

Identifier: GO:1990830
Synonyms: cellular response to CDF; cellular response to cholinergic differentiation factor
Parent terms: is a cellular response to cytokine stimulus; is a response to leukemia inhibitory factor
